Organism: Homo sapiens
Source: Enrichr library Rummagene signatures
Set type: gene sets mined from supplementary tables of open-access papers
Resource: https://rummagene.com/

Labelled down (67):
- HNRNPUL1 (heterogeneous nuclear ribonucleoprotein U like 1)
- MRPS16 (mitochondrial ribosomal protein S16)
- MCM7 (minichromosome maintenance complex component 7)
- NAA10 (N-alpha-acetyltransferase 10, NatA catalytic subunit)
- MBD2 (methyl-CpG binding domain protein 2)
- ITPRID2 (ITPR interacting domain containing 2)
- ZNF629 (zinc finger protein 629)
- SETMAR (SET and mariner transposase domain methyltransferase)
- TRIM36 (tripartite motif containing 36)
- SLC25A30 (solute carrier family 25 member 30)
- RPS2 (ribosomal protein S2)
- PIGO (phosphatidylinositol glycan anchor biosynthesis class O)
- SHKBP1 (SH3KBP1 binding protein 1)
- TRIB2 (tribbles pseudokinase 2)
- VHL (von Hippel-Lindau tumor suppressor)
- OTC (ornithine transcarbamylase)
- ZFAND3 (zinc finger AN1-type containing 3)
- SPSB3 (splA/ryanodine receptor domain and SOCS box containing 3)
- DENND2B (DENN domain containing 2B)
- SYVN1 (synoviolin 1)
- MED25 (mediator complex subunit 25)
- ZBTB16 (zinc finger and BTB domain containing 16)
- TCFL5 (transcription factor like 5)
- SPAG9 (sperm associated antigen 9)
- STIM1 (stromal interaction molecule 1)
- SLC25A15 (solute carrier family 25 member 15)
- PABPC4 (poly(A) binding protein cytoplasmic 4)
- WIZ (WIZ zinc finger)
- TP53INP1 (tumor protein p53 inducible nuclear protein 1)
- SHPK (sedoheptulokinase)
- MAPK7 (mitogen-activated protein kinase 7)
- PRKDC (protein kinase, DNA-activated, catalytic subunit)
- SPAG17 (sperm associated antigen 17)
- SAMHD1 (SAM and HD domain containing deoxynucleoside triphosphate triphosphohydrolase 1)
- PRCC (proline rich mitotic checkpoint control factor)
- RPL39 (ribosomal protein L39)
- TAF8 (TATA-box binding protein associated factor 8)
- NME2P1 (NME2 pseudogene 1)
- TOMM40 (translocase of outer mitochondrial membrane 40)
- NME2 (NME/NM23 nucleoside diphosphate kinase 2)
- SPRY1 (sprouty RTK signaling antagonist 1)
- NOL6 (nucleolar protein 6)
- GFUS (GDP-L-fucose synthase)
- PGAP3 (post-GPI attachment to proteins phospholipase 3)
- NPAS2 (neuronal PAS domain protein 2)
- STX5 (syntaxin 5)
- TLNRD1 (talin rod domain containing 1)
- SLC39A7 (solute carrier family 39 member 7)
- POLR2H (RNA polymerase II, I and III subunit H)
- RPS6KA4 (ribosomal protein S6 kinase A4)
- TAF1D (TATA-box binding protein associated factor, RNA polymerase I subunit D)
- TP53I11 (tumor protein p53 inducible protein 11)
- USP42 (ubiquitin specific peptidase 42)
- NDST1 (N-deacetylase and N-sulfotransferase 1)
- NUP85 (nucleoporin 85)
- NET1 (neuroepithelial cell transforming 1)
- MCCC2 (methylcrotonyl-CoA carboxylase subunit 2)
- SNRPA (small nuclear ribonucleoprotein polypeptide A)
- ZMIZ2 (zinc finger MIZ-type containing 2)
- REXO1 (RNA exonuclease 1 homolog)
- PDCD11 (programmed cell death 11)
- SEC24B (SEC24 homolog B, COPII component)
- NME1-NME2 (NME1-NME2 readthrough)
- SLC2A8 (solute carrier family 2 member 8)
- MAP2K3 (mitogen-activated protein kinase kinase 3)
- TBCD (tubulin folding cofactor D)
- SEMA4G (semaphorin 4G)

Gene set: PMC6547541-13059 2019 1713 MOESM2 ESM.xlsx-Clo DN-Unnamed 37
Study: PMC6547541
